# TOM complex

Organism: Homo sapiens
Source: Harmonizome dataset GO Cellular Component Annotations 2025
Set type: cellular component
Association: gene-cellular component associations from curated gene annotations
Measurement: association by literature curation

Genes (7):
- TOMM20 (translocase of outer mitochondrial membrane 20)
- TOMM22 (translocase of outer mitochondrial membrane 22)
- TOMM40 (translocase of outer mitochondrial membrane 40)
- TOMM5 (translocase of outer mitochondrial membrane 5)
- TOMM6 (translocase of outer mitochondrial membrane 6)
- TOMM7 (translocase of outer mitochondrial membrane 7)
- TOMM70 (translocase of outer mitochondrial membrane 70)

Link: http://amigo.geneontology.org/amigo/term/GO:0140596
